Organism: Macaca mulatta
Source: Gene Ontology annotations
Aspect: molecular function
Evidence codes: IBA biological aspect of ancestor; IEA electronic annotation

Genes annotated directly (6):
- CANT1 (calcium activated nucleotidase 1): enables, IEA; IBA
- ENTPD4 (ectonucleoside triphosphate diphosphohydrolase 4): enables, IBA; IEA
- ENTPD5 (ectonucleoside triphosphate diphosphohydrolase 5): enables, IEA; IBA
- ENTPD6 (ectonucleoside triphosphate diphosphohydrolase 6): enables, IEA
- FAM161B (FAM161 centrosomal protein B): enables, IEA
- PYGB (glycogen phosphorylase B): enables, IEA

Genes annotated directly: enables, IBA (5):
ENTPD1, ENTPD2, ENTPD3, ENTPD7, ENTPD8

GO term: GDP phosphatase activity
Catalysis of the reaction: GDP + H2O = GMP + phosphate.
Identifier: GO:0004382
Synonyms: guanosine diphosphatase activity; guanosine-diphosphatase activity
Parent terms: is a nucleoside diphosphate phosphatase activity
